Organism: Homo sapiens
Source: miEAA, miRWalk GO mature

microRNAs (14):
- hsa-let-7b-5p
- hsa-miR-146a-5p
- hsa-miR-155-5p
- hsa-miR-16-5p
- hsa-miR-193b-3p
- hsa-miR-25-3p
- hsa-miR-26b-5p
- hsa-miR-30a-5p
- hsa-miR-32-5p
- hsa-miR-335-5p
- hsa-miR-375-3p
- hsa-miR-484
- hsa-miR-505-3p
- hsa-miR-615-3p

microRNA set: GO0016559 peroxisome fission
